# histone H3K9 deacetylase activity, NAD-dependent

Organism: Schizosaccharomyces pombe
Source: Gene Ontology annotations
Aspect: molecular function
Evidence codes: EXP inferred from experiment; IBA biological aspect of ancestor; IDA direct assay

Catalysis of the reaction: histone H3 N6-acetyl-L-lysine (position 9) + NAD+ + H2O = histone H3 L-lysine (position 9) + 2''-O-acetyl-ADP-D-ribose + nicotinamide. This reaction transfers an acetyl group attached to a lysine residue in H3K9 to NAD, producing nicotinamide.

Genes annotated directly (2):
- hst2 (histone deacetylase, Sirtuin family, NAD-dependent Hst2): enables, EXP PMID:17446861
- sir2 (histone deacetylase, Sirtuin family, NAD-dependent Sir2): enables, IDA PMID:12867036; EXP (part of epigenetic regulation of gene expression) PMID:16079916; EXP PMID:17446861; IDA PMID:23771057; 1 more

Identifier: GO:0046969
Synonyms: NAD-dependent H3-K9 histone deacetylase activity; NAD-dependent histone deacetylase activity (H3-K9 specific); NAD-dependent histone H3K9 deacetylase activity
Parent terms: is a histone deacetylase activity, NAD-dependent; is a histone H3K deacetylase activity
